# clear larva

Organism: Caenorhabditis elegans
Source: WormBase phenotype annotations

Larva appear unusually transparent when compared to control.

Genes whose perturbation gives this phenotype (10):
- C28A5.t2 (tRNA-Arg): (RNAi) WBPaper00004947
- cam-1 (Tyrosine-protein kinase receptor cam-1): (allele) WBPaper00002978
- cam-2: (allele) WBPaper00002978
- ceh-10 (Homeobox protein ceh-10): (allele) WBPaper00002978
- ceh-43 (Homeobox domain-containing protein;Homeobox protein ceh-43): (RNAi) WBPaper00004947
- epi-1 (Laminin-like protein epi-1): (allele) WBPaper00002978
- pdi-6 (Protein disulfide-isomerase A6 homolog): (RNAi) WBPaper00030802
- polq-1 (DNA polymerase theta): (allele) WBPaper00002978
- syc-1: (allele) WBPaper00002978
- vab-8 (Kinesin-like protein vab-8): (allele) WBPaper00002978

Identifier: WBPhenotype:0000163
Parent terms: is a larval pigmentation variant; is a clear
